Lymphomatoid granulomatosis
Homo sapiens, Enrichr library Rare Diseases AutoRIF Gene Lists

Set type: genes associated with a disease
Resource: https://amp.pharm.mssm.edu/geneshot/

Genes (71):
- TNN (tenascin N)
- C3 (complement C3)
- SRI (sorcin)
- C5 (complement C5)
- MPO (myeloperoxidase)
- MTOR (mechanistic target of rapamycin kinase)
- CD2 (CD2 molecule)
- DOCK8 (dedicator of cytokinesis 8)
- RAB27A (RAB27A, member RAS oncogene family)
- POR (cytochrome p450 oxidoreductase)
- POLE (DNA polymerase epsilon, catalytic subunit)
- MOS (MOS proto-oncogene, serine/threonine kinase)
- MUM1
- TEF (TEF transcription factor, PAR bZIP family member)
- PLG (plasminogen)
- CD79B (CD79b molecule)
- CD38 (CD38 molecule)
- CISH (cytokine inducible SH2 containing protein)
- TDH (L-threonine dehydrogenase (pseudogene))
- PLAT (plasminogen activator, tissue type)
- OAT (ornithine aminotransferase)
- NODAL (nodal growth differentiation factor)
- CXCL10 (C-X-C motif chemokine ligand 10)
- GLA (galactosidase alpha)
- ACE (angiotensin I converting enzyme)
- CD79A (CD79a molecule)
- AK2 (adenylate kinase 2)
- PPL (periplakin)
- HLA-A (major histocompatibility complex, class I, A)
- TOP2A (DNA topoisomerase II alpha)
- CD5 (CD5 molecule)
- RAN (RAN, member RAS oncogene family)
- CD7 (CD7 molecule)
- CXCL9 (C-X-C motif chemokine ligand 9)
- ITK (IL2 inducible T cell kinase)
- CD68 (CD68 molecule)
- TIA1 (TIA1 cytotoxic granule associated RNA binding protein)
- AGA (aspartylglucosaminidase)
- STK4 (serine/threonine kinase 4)
- CD4 (CD4 molecule)
- AIP (AHR interacting HSP90 co-chaperone)
- BCL6 (BCL6 transcription repressor)
- ELL (elongation factor for RNA polymerase II)
- BAD (BCL2 associated agonist of cell death)
- MAL (mal, T cell differentiation protein (MAL blood group))
- LIPA (lipase A, lysosomal acid type)
- PRF1 (perforin 1)
- IL7R (interleukin 7 receptor)
- XIAP (X-linked inhibitor of apoptosis)
- MAGT1 (magnesium transporter 1)
- CRP (C-reactive protein)
- CD27 (CD27 molecule)
- MIF (macrophage migration inhibitory factor)
- BCL2 (BCL2 apoptosis regulator)
- IL10 (interleukin 10)
- FAS (Fas cell surface death receptor)
- MYC (MYC proto-oncogene, bHLH transcription factor)
- PRKN (parkin RBR E3 ubiquitin protein ligase)
- CAST (calpastatin)
- SH2D1A (SH2 domain containing 1A)
- AK1 (adenylate kinase 1)
- STX11 (syntaxin 11)
- CORO1A (coronin 1A)
- RPL22 (ribosomal protein L22)
- MKI67 (marker of proliferation Ki-67)
- MCC (MCC regulator of Wnt signaling pathway)
- ITCH (itchy E3 ubiquitin protein ligase)
- MARCO (macrophage receptor with collagenous structure)
- NCAM1 (neural cell adhesion molecule 1)
- AK3 (adenylate kinase 3)
- TNF (tumor necrosis factor)
